NONHSAG031087
Homo sapiens, miEAA, NPInter mature

microRNAs (7):
hsa-miR-154-3p hsa-miR-3064-3p hsa-miR-149-3p hsa-miR-138-2-3p hsa-miR-6504-3p hsa-miR-487a-3p hsa-miR-491-3p
